Transcription factor: ZNF772 (zinc finger protein 772)
Species: Homo sapiens
Database: ChEA3 tissue library, retina
Content: genes co-expressed with the factor in samples of this tissue

Co-expressed genes (300):
ZNF844, ZNF880, ZNF432, ZNF536, ZNF254, ITSN1, ZNF181, AFF2, ZNF780B, DYRK1A, TMX4, BRWD1, ZNF615, CHD6, GPRASP1, PTPRT, GPM6B, TNRC6C, ZNF540, PPM1E, WNK3, PCMTD2, TTC3P1, ZNF418, MAP2,
ZNF136, ZNF577, GRIK1, NLGN4X, TENM1, PRKACB, GABRB3, GPRASP2, BBS4, CLCN4, ZSCAN18, LAMP5, TUB, ZNF606, GRIA3, DOK6, GPRASP3, BPTF, ESRRG, RABEP1, ZNF132, DIRAS2, WDR17, MYT1, NETO1,
ZNF253, TTBK2, ZNF671, PNMA8A, LRRC49, NR2E3, EZH1, RAX2, ATRX, NCOA1, MAP7, ZNF616, DRC3, PCARE, CDC42EP4, GET1, SYP, EPB41, RORA, NGRN, PAIP2B, PCYT1B, LONRF2, TIAM1, ELMOD1,
ZNF737, CADM2, HIPK1, LETM1P2, ARHGEF9, PAK3, DOP1A, SHROOM2, MAPK4, SYNGR1, ZNF543, ZIM2, NCOA2, NDFIP1, UNC13B, DNAJC18, MTUS1, TAFA5, CYTH1, ZNF709, PROM1, ZNF287, CHD9, TERF2IP, DNM3,
TSPAN3, SGIP1, TTYH1, PCBP3, NRL, ZNF875, SYT1, BTBD3, FOXO3, NECAP1, ZNF91, ATP1A3, CIRBP, PLCXD2, FAM161A, SMIM10L2A, SYNJ1, SEPTIN4, ENDOV, AGAP1, ATP9A, PROX1, ZNF776, CNTN4, BTRC,
ANKRD12, ZFP3, SYT9, ZNF491, KRT222, OLFM3, ANK3, NAPB, KIFAP3, ZNF302, SECISBP2L, YPEL2, CFAP47, NAP1L3, SCAMP5, CECR2, ANGEL1, PAK5, TJP2, HLF, KLHL8, RP5-1028K7.3, MGAT3, PPP1R16B, EPB41L5,
AMPH, CNKSR2, CDS2, RHPN2, ZNF134, AKAP11, NEXMIF, CHN2, SCAPER, PCSK2, PCDHAC2, ZNF385B, NAP1L2, GAD1, CAMTA1, MTMR3, VSTM2A, SNAP25, ATP8A2, ZNF586, CNTNAP2, MTMR7, DENND5B, PLEKHM3, HELZ,
ATCAY, MADD, EPB41L2, KIF21A, ABCG1, ZNF41, DNAJC6, AMIGO1, CPEB3, RD3L, MINAR1, OXR1, SLC9A6, TRIB2, ZFP14, SALL3, GRAMD1B, ZNF808, SSX2IP, CACNA1F, NSF, CKB, MEGF11, MOAP1, ZNF747,
SLITRK2, SERF1B, CALM1, ADCY1, FAM161B, COX11, URI1, AF165138.7, GABRA3, AANAT, KAT2B, CELF4, LRIT1, SLC35F1, CACNB2, RAB39B, NOL4L, ZNF516, ZNF582, FGD4, ATP6V0A1, KIF1B, PHYHIPL, DOC2B, CPLX3,
AP3M2, ZNF763, RBM11, CADM1, RNF170, NDRG3, KDM6A, CACNG5, MYNN, SLC32A1, LIN7A, ZNF30, MAGEE1, TADA2A, RETREG3, TMCC1, RUFY3, RYR1, PDE6B, VSTM2B, CEP192, RNF157, DRD1, ZNF420, HDC,
GNB5, SLC8A3, ZNF135, LRRC37A2, CIPC, VASH1, ASB8, TMEM215, KCND3, CPE, ZNF578, HS3ST3B1, ANKS1A, KIF3A, PDE4DIP, ANOS1, RALGAPA1, PPFIA2, DLG2, SNAP91, WDR20, CAMK1D, TULP1, LRRC4C, MAK,
TRPV1, CABP5, DSCAML1, FMN1, ADD1, USH2A, SVOP, ZNF271P, TOB2, TMEM237, UBL3, ANKRD17, DENND4A, PELI2, SAMD7, CHGB, HPCAL4, BICRAL, TMEM196, LGALSL, RGS8, ATOSA, ZNF791, ARL3, CCSAP
